CLEC2D
Homo sapiens, miEAA, miRTarBase mature

microRNAs (49):
- hsa-miR-1252-3p
- hsa-miR-1277-5p
- hsa-miR-15a-5p
- hsa-miR-15b-5p
- hsa-miR-16-5p
- hsa-miR-190a-3p
- hsa-miR-1910-3p
- hsa-miR-195-5p
- hsa-miR-200b-3p
- hsa-miR-200c-3p
- hsa-miR-205-3p
- hsa-miR-214-3p
- hsa-miR-2681-5p
- hsa-miR-297
- hsa-miR-3617-3p
- hsa-miR-3619-5p
- hsa-miR-3646
- hsa-miR-3688-3p
- hsa-miR-3714
- hsa-miR-3924
- hsa-miR-410-3p
- hsa-miR-424-5p
- hsa-miR-4286
- hsa-miR-429
- hsa-miR-4291
- hsa-miR-4426
- hsa-miR-4455
- hsa-miR-4477a
- hsa-miR-4647
- hsa-miR-4662b
- hsa-miR-4682
- hsa-miR-4716-5p
- hsa-miR-497-5p
- hsa-miR-5003-3p
- hsa-miR-5011-5p
- hsa-miR-5581-3p
- hsa-miR-567
- hsa-miR-5680
- hsa-miR-577
- hsa-miR-587
- hsa-miR-6083
- hsa-miR-6511a-5p
- hsa-miR-6767-3p
- hsa-miR-6818-3p
- hsa-miR-6838-5p
- hsa-miR-6867-5p
- hsa-miR-761
- hsa-miR-8066
- hsa-miR-922
